Organism: Homo sapiens
Source: miEAA, miRTarBase mature

microRNAs (1):
- hsa-miR-335-5p

microRNA set: PLD4
